Organism: Bos taurus
Source: Gene Ontology annotations
Aspect: biological process
Evidence codes: IBA biological aspect of ancestor; IEA electronic annotation

Genes annotated directly (2):
- CTSS (cathepsin S): involved in, IEA
- MED1 (mediator complex subunit 1): involved in, IBA; IEA

GO term: cellular response to thyroid hormone stimulus
A change in state or activity of a cell (in terms of movement, secretion, enzyme production, gene expression, etc.) as a result of a thyroid hormone stimulus.
Identifier: GO:0097067
Parent terms: is a cellular response to hormone stimulus; is a response to thyroid hormone
